Arthritis, Juvenile
Homo sapiens, Comparative Toxicogenomics Database

Identifier: MESH:D001171

Marker or mechanism genes (135):
- ACP3 (acid phosphatase 3): PMID 19565504
- ACRBP (acrosin binding protein): PMID 19565504
- ADCY7 (adenylate cyclase 7): PMID 19565504
- AKAP19 (A-kinase anchoring protein 19): PMID 19565504
- ALOX12 (arachidonate 12-lipoxygenase, 12S type): PMID 19565504
- ANKRD9 (ankyrin repeat domain 9): PMID 19565504
- AOPEP (aminopeptidase O (putative)): PMID 19565504
- APOBEC3A (apolipoprotein B mRNA editing enzyme catalytic subunit 3A): PMID 19565504
- AQP9 (aquaporin 9): PMID 19565504
- AREG (amphiregulin): PMID 19565504
- ASAP1 (ArfGAP with SH3 domain, ankyrin repeat and PH domain 1): PMID 19565504
- AVL9 (AVL9 cell migration associated): PMID 19565504
- B4GALT5 (beta-1,4-galactosyltransferase 5): PMID 19565504
- BEND2 (BEN domain containing 2): PMID 19565504
- BLTP3B (bridge-like lipid transfer protein family member 3B): PMID 19565504
- BTG1 (BTG anti-proliferation factor 1): PMID 19565504
- BTG3 (BTG anti-proliferation factor 3): PMID 19565504
- C8B (complement C8 beta chain): PMID 7980680
- C9orf72 (C9orf72-SMCR8 complex subunit): PMID 19565504
- CALD1 (caldesmon 1): PMID 19565504
- CAMSAP1 (calmodulin regulated spectrin associated protein 1): PMID 19565504
- CD14 (CD14 molecule): PMID 19565504
- CD83 (CD83 molecule): PMID 19565504
- CD8B (CD8 subunit beta): PMID 19565504
- CLU (clusterin): PMID 19565504
- CMTM2 (CKLF like MARVEL transmembrane domain containing 2): PMID 19565504
- CREM (cAMP responsive element modulator): PMID 19565504
- CTLA4 (cytotoxic T-lymphocyte associated protein 4): PMID 19565504
- CTTN (cortactin): PMID 19565504
- CXCL1 (C-X-C motif chemokine ligand 1): PMID 19565504
- CXCR2 (C-X-C motif chemokine receptor 2): PMID 19565504
- CXCR4 (C-X-C motif chemokine receptor 4): PMID 19565504, 26387944
- DAPK1 (death associated protein kinase 1): PMID 19565504
- DDIT3 (DNA damage inducible transcript 3): PMID 19565504
- DUSP1 (dual specificity phosphatase 1): PMID 19565504
- DUSP2 (dual specificity phosphatase 2): PMID 19565504
- DUSP4 (dual specificity phosphatase 4): PMID 19565504
- DYSF (dysferlin): PMID 19565504
- EGF (epidermal growth factor): PMID 19565504
- EGR1 (early growth response 1): PMID 19565504
- ELF2 (E74 like ETS transcription factor 2): PMID 19565504
- ETNK1 (ethanolamine kinase 1): PMID 19565504
- ETV6 (ETS variant transcription factor 6): PMID 19565504
- FAM20A (FAM20A golgi associated secretory pathway pseudokinase): PMID 19565504
- FAXDC2 (fatty acid hydroxylase domain containing 2): PMID 19565504
- FCGR1A (Fc gamma receptor Ia): PMID 19565504
- FCHSD2 (FCH and double SH3 domains 2): PMID 19565504
- FOS (Fos proto-oncogene, AP-1 transcription factor subunit): PMID 19565504
- FOSB (FosB proto-oncogene, AP-1 transcription factor subunit): PMID 19565504
- FOSL2 (FOS like 2, AP-1 transcription factor subunit): PMID 19565504
- FOXN3 (forkhead box N3): PMID 19565504
- FOXO1 (forkhead box O1): PMID 19565504
- FOXO3 (forkhead box O3): PMID 19565504
- FOXP1 (forkhead box P1): PMID 19565504
- GADD45A (growth arrest and DNA damage inducible alpha): PMID 19565504
- GMPR (guanosine monophosphate reductase): PMID 19565504
- GNG11 (G protein subunit gamma 11): PMID 19565504
- GP1BB (glycoprotein Ib platelet subunit beta): PMID 19565504
- H2AC8 (H2A clustered histone 8): PMID 19565504
- H2BC8 (H2B clustered histone 8): PMID 19565504
- HBEGF (heparin binding EGF like growth factor): PMID 19565504
- HERPUD2 (HERPUD family member 2): PMID 19565504
- HSPA6 (heat shock protein family A (Hsp70) member 6): PMID 19565504
- IGF1R (insulin like growth factor 1 receptor): PMID 19565504
- IL1RN (interleukin 1 receptor antagonist): PMID 19565504
- ITGA2B (integrin subunit alpha 2b): PMID 19565504
- ITGB5 (integrin subunit beta 5): PMID 19565504
- JMJD1C (jumonji domain containing 1C): PMID 19565504
- JUN (Jun proto-oncogene, AP-1 transcription factor subunit): PMID 19565504
- KAT6B (lysine acetyltransferase 6B): PMID 19565504
- KCNJ15 (potassium inwardly rectifying channel subfamily J member 15): PMID 19565504
- KDM4C (lysine demethylase 4C): PMID 19565504
- KLF4 (KLF transcription factor 4): PMID 19565504
- KRAS (KRas proto-oncogene, GTPase): PMID 19565504
- LILRA5 (leukocyte immunoglobulin like receptor A5): PMID 19565504
- LPP (LIM domain containing preferred translocation partner in lipoma): PMID 19565504
- MAD1L1 (mitotic arrest deficient 1 like 1): PMID 19565504
- MAFF (MAF bZIP transcription factor F): PMID 19565504
- MAML2 (mastermind like transcriptional coactivator 2): PMID 19565504
- MAP2 (microtubule associated protein 2): PMID 19565504
- MAPK1 (mitogen-activated protein kinase 1): PMID 19565504
- MEX3C (mex-3 RNA binding family member C): PMID 19565504
- MIR22HG (MIR22 host gene): PMID 19565504
- MS4A4A (membrane spanning 4-domains A4A): PMID 19565504
- MSN (moesin): PMID 19565504
- MTSS1 (MTSS I-BAR domain containing 1): PMID 19565504
- MYZAP (myocardial zonula adherens protein): PMID 19565504
- NDEL1 (nudE neurodevelopment protein 1 like 1): PMID 19565504
- NEAT1 (nuclear paraspeckle assembly transcript 1): PMID 19565504
- NR4A2 (nuclear receptor subfamily 4 group A member 2): PMID 19565504
- NR4A3 (nuclear receptor subfamily 4 group A member 3): PMID 19565504
- NRG1 (neuregulin 1): PMID 19565504
- OLR1 (oxidized low density lipoprotein receptor 1): PMID 19565504
- OSM (oncostatin M): PMID 19565504
- PACSIN2 (protein kinase C and casein kinase substrate in neurons 2): PMID 19565504
- PCYT1B (phosphate cytidylyltransferase 1B, choline): PMID 19565504
- PER1 (period circadian regulator 1): PMID 19565504
- PGM5 (phosphoglucomutase 5): PMID 19565504
- PLAUR (plasminogen activator, urokinase receptor): PMID 19565504
- PLK2 (polo like kinase 2): PMID 19565504
- PLOD2 (procollagen-lysine,2-oxoglutarate 5-dioxygenase 2): PMID 19565504
- PROS1 (protein S): PMID 19565504
- R3HDM2 (R3H domain containing 2): PMID 19565504
- RASGEF1B (RasGEF domain family member 1B): PMID 19565504
- RBM47 (RNA binding motif protein 47): PMID 19565504
- RERE (arginine-glutamic acid dipeptide repeats): PMID 19565504
- RHOBTB1 (Rho related BTB domain containing 1): PMID 19565504
- RNF103 (ring finger protein 103): PMID 19565504
- SH3BGRL2 (SH3 domain binding glutamate rich protein like 2): PMID 19565504
- SIK1 (salt inducible kinase 1): PMID 19565504
- SIPA1L1 (signal induced proliferation associated 1 like 1): PMID 19565504
- SLC11A1 (solute carrier family 11 member 1): PMID 16597321
- SLC22A16 (solute carrier family 22 member 16): PMID 19565504
- SLC2A3 (solute carrier family 2 member 3): PMID 19565504
- SMAD3 (SMAD family member 3): PMID 19565504
- STAB1 (stabilin 1): PMID 19565504
- STAT3 (signal transducer and activator of transcription 3): PMID 19565504
- STIM1 (stromal interaction molecule 1): PMID 19565504
- TCF7L2 (transcription factor 7 like 2): PMID 19565504
- TFDP1 (transcription factor Dp-1): PMID 19565504
- TFPI (tissue factor pathway inhibitor): PMID 19565504
- THBS1 (thrombospondin 1): PMID 19565504
- TNFAIP6 (TNF alpha induced protein 6): PMID 19565504
- TNFAIP8 (TNF alpha induced protein 8): PMID 19565504
- TNFRSF10C (TNF receptor superfamily member 10c): PMID 19565504
- TNIK (TRAF2 and NCK interacting kinase): PMID 19565504
- TREML1 (triggering receptor expressed on myeloid cells like 1): PMID 19565504
- TTLL5 (tubulin tyrosine ligase like 5): PMID 19565504
- TUBB2A (tubulin beta 2A class IIa): PMID 19565504
- UBE2E1 (ubiquitin conjugating enzyme E2 E1): PMID 19565504
- UBE3C (ubiquitin protein ligase E3C): PMID 19565504
- WASF3 (WASP family member 3): PMID 19565504
- WWOX (WW domain containing oxidoreductase): PMID 19565504
- ZFAND3 (zinc finger AN1-type containing 3): PMID 19565504
- ZFC3H1 (zinc finger C3H1-type containing): PMID 19565504
